GO0031267 small gtpase binding
Homo sapiens, miEAA, miRWalk GO mature

microRNAs (33):
- hsa-let-7b-5p
- hsa-miR-1-3p
- hsa-miR-149-5p
- hsa-miR-155-5p
- hsa-miR-16-5p
- hsa-miR-193b-3p
- hsa-miR-196a-5p
- hsa-miR-19a-3p
- hsa-miR-200c-3p
- hsa-miR-20a-5p
- hsa-miR-22-3p
- hsa-miR-221-3p
- hsa-miR-222-3p
- hsa-miR-23a-3p
- hsa-miR-23b-3p
- hsa-miR-25-3p
- hsa-miR-26a-5p
- hsa-miR-26b-5p
- hsa-miR-27a-3p
- hsa-miR-31-5p
- hsa-miR-324-5p
- hsa-miR-331-3p
- hsa-miR-335-5p
- hsa-miR-33a-5p
- hsa-miR-33b-5p
- hsa-miR-378a-3p
- hsa-miR-484
- hsa-miR-615-3p
- hsa-miR-7-5p
- hsa-miR-758-3p
- hsa-miR-92a-3p
- hsa-miR-92b-3p
- hsa-miR-98-5p
